Idiopathic central precocious puberty
Homo sapiens, DisGeNET, all sources

UMLS: C0342544
Class: Disease or Syndrome

Score 0.3 or more (3):
- MKRN3 (makorin ring finger protein 3)
- KISS1R (KISS1 receptor)
- DLK1 (delta like non-canonical Notch ligand 1)

Score below 0.1, mostly text-mined (10):
KISS1, LIN28B, NR0B1, AMH, CYP19A1, LEP, NUCB2, TAC3, TACR3, KCNK9
